# GO0044070 regulation of anion transport

Organism: Mus musculus
Source: miEAA, miRWalk GO mature

microRNAs (3):
mmu-miR-26a-5p, mmu-miR-15a-5p, mmu-miR-149-5p
